Transcription factor: Gcm1 (glial cells missing homolog 1)
Species: Mus musculus
Database: TFLink, small- and large-scale evidence

Targets (3):
H2-T13 Slc4a4 Sumf1
